response to ozone
Arabidopsis thaliana, Gene Ontology annotations

Any process that results in a change in state or activity of a cell or an organism (in terms of movement, secretion, enzyme production, gene expression, etc.) as a result of a ozone stimulus.

Identifier: GO:0010193
Parent terms: is a response to reactive oxygen species
Child terms with annotated genes: cellular response to ozone (3)
Aspect: biological process
Evidence codes: IEP expression pattern; IMP mutant phenotype

Genes annotated directly (31):
- RCD1 (WWE protein-protein interaction domain protein family): acts upstream of or within, IMP PMID:11041881
- ATOZI1 (monopolar spindle protein (DUF1138)): acts upstream of or within, IEP PMID:7579170
- WRKY30 (WRKY DNA-binding protein 30): acts upstream of or within, IEP PMID:22268143
- NOA1 (P-loop containing nucleoside triphosphate hydrolases superfamily protein): acts upstream of or within, IMP PMID:19054359
- SAG20 (senescence associated gene 20): involved in, IEP PMID:10444084; IEP PMID:16913859
- OZS1 (C4-dicarboxylate transporter/malic acid transport protein): acts upstream of or within, IMP PMID:18305484
- DHAR1 (dehydroascorbate reductase): acts upstream of or within, IEP PMID:16262714
- LOX4 (PLAT/LH2 domain-containing lipoxygenase family protein): involved in, IEP PMID:19054359
- PNG1 (peptide-N-glycanase 1): acts upstream of or within, IEP PMID:17666024
- CSD1 (copper/zinc superoxide dismutase 1): acts upstream of or within, IEP PMID:19148671
- WRKY53 (WRKY family transcription factor): acts upstream of or within, IEP PMID:22268143
- AT3G02840 (ARM repeat superfamily protein): acts upstream of or within, IEP PMID:19054359
- NUDT7 (MutT/nudix family protein): acts upstream of or within, IEP PMID:16328543
- CRK2 (cysteine-rich RLK (RECEPTOR-like protein kinase) 2): acts upstream of or within, IEP PMID:20500828
- CYT1 (Glucose-1-phosphate adenylyltransferase family protein): acts upstream of or within, IEP PMID:16262714
- AT1G51400 (Photosystem II 5 kD protein): acts upstream of or within, IEP PMID:12665302
- MKP2 (MAPK phosphatase 2): acts upstream of or within, IMP PMID:17586809
- JAR1 (Auxin-responsive GH3 family protein): acts upstream of or within, IMP PMID:11006337
- FIB4 (Plastid-lipid associated protein PAP / fibrillin family protein): acts upstream of or within, IMP PMID:20813909
- RBP45B (RNA-binding (RRM/RBD/RNP motifs) family protein): acts upstream of or within, IEP PMID:21120628
- LACS7 (long-chain acyl-CoA synthetase 7): acts upstream of or within, IEP PMID:16256065
- VTC5 (GDP-L-galactose phosphorylase VITAMIN C DEFECTIVE 5 (VTC5)): acts upstream of or within, IEP PMID:16262714
- OPR3 (oxophytodienoate-reductase 3): acts upstream of or within, IEP PMID:16262714
- AT3G17800 (alanine-tRNA ligase, putative (DUF760)): involved in, IEP PMID:12665302
- FSD1 (Fe superoxide dismutase 1): involved in, IEP PMID:9765550
- CML37 (calmodulin like 37): acts upstream of or within, IEP PMID:19054359
- GSH1 (glutamate-cysteine ligase): acts upstream of or within, IEP PMID:16262714
- LACS6 (long-chain acyl-CoA synthetase 6): involved in, IEP PMID:16256065
- AT4G11170 (Disease resistance protein (TIR-NBS-LRR class) family): acts upstream of or within, IEP PMID:19054359
- GRI (Stigma-specific Stig1 family protein): acts upstream of or within, IMP PMID:19279211
- ABCG40 (pleiotropic drug resistance 12): acts upstream of or within, IEP PMID:19054359

Further genes annotated to more specific terms (2):
- CSD2 (copper/zinc superoxide dismutase 2)
- CSD3 (copper/zinc superoxide dismutase 3)
